# AP3D1

Organism: Homo sapiens
Source: miEAA, miRTarBase mature

microRNAs (25):
hsa-miR-335-5p, hsa-miR-92a-3p, hsa-miR-2392, hsa-miR-27b-3p, hsa-miR-3123, hsa-miR-192-3p, hsa-miR-6801-5p, hsa-miR-16-5p, hsa-miR-3681-3p, hsa-miR-20a-5p, hsa-miR-4747-5p, hsa-miR-1193, hsa-miR-6077, hsa-miR-4311, hsa-miR-744-5p, hsa-miR-545-5p, hsa-miR-615-3p, hsa-miR-18a-3p, hsa-miR-27a-3p, hsa-miR-484, hsa-miR-425-5p, hsa-miR-128-3p, hsa-miR-216a-3p, hsa-miR-1-3p, hsa-miR-5196-5p
